# Focal impaired awareness hemiclonic seizure

Organism: Homo sapiens
Source: Human Phenotype Ontology gene annotations

A focal hemiclonic seizure in which awareness is impaired at some point during the seizure.

Genes with this phenotype in their diseases (1):
- CACNA2D1 (calcium voltage-gated channel auxiliary subunit alpha2delta 1): developmental and epileptic encephalopathy 110 (OMIM:620149, 1/2)

Identifier: HP:0032799
Parent terms: is a Focal hemiclonic seizure; is a Focal impaired awareness clonic seizure
